# normal protein localization to nucleus during cellular response to hydroxyurea

Organism: Schizosaccharomyces pombe
Source: PomBase single-locus phenotype annotations

A cell phenotype observed in the vegetative growth phase of the life cycle in which the localization of a protein to the nucleus is normal (i.e. indistinguishable from wild type) during a cellular response to hydroxyurea.

Genes whose perturbation gives this phenotype (1):
- cds1 (replication checkpoint kinase cds1): cds1delta (deletion, microscopy) PMID:24478458

Identifier: FYPO:0005644
Synonyms: normal protein localisation to nucleus during cellular response to hydroxyurea; normal protein localization to nucleus during cellular response to HU; normal protein localization to nucleus during cellular response to hydroxyurea during vegetative growth
Parent terms: is a normal protein localization to nucleus during vegetative growth
